AIY(WBbt:0005413)
Caenorhabditis elegans, WormEnrichr library Anatomic Associations WormBase 2018

Set type: genes associated with an anatomical structure

Genes (86):
- npr-35 (G-protein coupled receptors family 1 profile domain-containing protein)
- ldb-1 (LIM domain-binding protein 1;LIM interaction domain-containing protein)
- cnb-1 (EF-hand domain-containing protein;Protein phosphatase 2B regulatory subunit cnb-1)
- ncs-1 (Neuronal calcium sensor 1)
- cam-1 (Tyrosine-protein kinase receptor cam-1)
- kal-1 (WAP-type 'four-disulfide core)
- atg-2 (Autophagy-related protein 2)
- inx-19 (Innexin-19)
- hlh-16 (BHLH domain-containing protein)
- npr-14 (G-protein coupled receptors family 1 profile domain-containing protein)
- dop-5 (G-protein coupled receptors family 1 profile domain-containing protein)
- ceh-23 (Homeobox protein ceh-23)
- flp-1 (SQPNFLRF-amide)
- kin-29 (Serine/threonine-protein kinase kin-29)
- F16C3.1 (G-protein coupled receptors family 1 profile domain-containing protein)
- tex-2 (SMP-LTD domain-containing protein)
- siah-1 (E3 ubiquitin-protein ligase siah-1)
- abi-1 (SH3 domain-containing protein)
- octr-1 (G-protein coupled receptors family 1 profile domain-containing protein)
- acr-14 (AcetylCholine Receptor)
- tax-6 (Serine/threonine-protein phosphatase 2B catalytic subunit)
- ZK757.1 (uncharacterized protein)
- efn-2 (Ephrin RBD domain-containing protein)
- snb-1 (Synaptobrevin-1)
- jnk-1 (Stress-activated protein kinase jnk-1)
- coel-1 (Tubulin-specific chaperone cofactor E-like protein)
- lgc-38 (Gamma-aminobutyric acid receptor subunit beta)
- drn-1 (GTP-binding protein drn-1)
- lin-14 (Protein lin-14)
- wrk-1 (Ig-like domain-containing protein)
- trx-2 (Thioredoxin;putative thioredoxin-2)
- ckr-2 (G-protein coupled receptors family 1 profile domain-containing protein)
- gar-2 (G-protein coupled receptors family 1 profile domain-containing protein;Muscarinic acetylcholine receptor gar-2)
- B0207.7 (Protein kinase domain-containing protein)
- pkc-1 (Protein kinase C;Protein kinase C-like 1B)
- dmsr-1 (G-protein coupled receptor dmsr-1)
- top-1 (DNA topoisomerase 1)
- inx-1 (Innexin)
- atg-9 (Autophagy-related protein 9)
- gcy-1 (Receptor-type guanylate cyclase gcy-1)
- mgl-1 (G-protein coupled receptors family 3 profile domain-containing protein;putative metabotropic glutamate receptor mgl-1)
- dkf-2 (Serine/threonine-protein kinase dkf-2)
- unc-47 (Vesicular GABA transporter)
- lat-1 (Latrophilin-like protein 1)
- frpr-18 (FMRFamide peptide receptor frpr-18)
- nlg-1 (Carboxylesterase type B domain-containing protein;Neuroligin-1)
- des-2 (Acetylcholine receptor DES-2-like protein;Acetylcholine receptor subunit alpha-type des-2)
- lgc-35 (Gamma-aminobutyric acid receptor subunit beta)
- sra-11 (Serpentine receptor class alpha-11)
- pll-1 (Phosphoinositide phospholipase C)
- unc-17 (Vesicular acetylcholine transporter unc-17)
- T19C4.5 (GLOBIN domain-containing protein)
- vab-2 (Ephrin RBD domain-containing protein)
- lin-11 (Protein lin-11)
- F54E4.4 (ShKT domain-containing protein)
- grk-2 (G protein-coupled receptor kinase 2)
- tpst-1 (Protein-tyrosine sulfotransferase A)
- mig-10 (Abnormal cell migration protein 10)
- daf-16 (Forkhead box protein O)
- C16B8.4 (Fibronectin type-III domain-containing protein)
- lgc-27 (Neurotransmitter-gated ion-channel ligand-binding domain-containing protein)
- npr-11 (Putative neuropeptide Y receptor 11)
- aho-3 (Alpha/beta hydrolase domain-containing protein aho-3)
- hen-1 (HEsitatioN behavior)
- chts-1 (EGF-like domain-containing protein;Peritrophic membrane chitin binding protein)
- ncx-1 (Calx-beta domain-containing protein)
- mod-1 (Serotonin-gated chloride channel mod-1)
- inx-18 (Innexin)
- nlp-15 (Neuropeptide-Like Protein)
- R10H10.4 (DUF3149 domain-containing protein)
- fax-1 (Nuclear hormone receptor family member fax-1)
- ttx-3 (LIM/homeobox protein ttx-3)
- ceh-10 (Homeobox protein ceh-10)
- unc-9 (Innexin;Innexin unc-9)
- Y40C5A.4 (G-protein coupled receptors family 1 profile domain-containing protein;GP-PDE domain-containing protein)
- lgc-46 (putative ligand-gated ion channel 46)
- skn-1 (BZIP domain-containing protein;Protein skinhead-1)
- inx-7 (Innexin;Innexin-7)
- txt-19 (transcellular chaperone signaling (x)cross tissue)
- cho-1 (High-affinity choline transporter 1)
- glc-3 (Ig-like domain-containing protein)
- nhx-1 (Sodium/hydrogen exchanger)
- flp-18 (SVPGVLRF-amide 3)
- nssp-64 (neuronal small secreted protein)
- ser-2 (G-protein coupled receptors family 1 profile domain-containing protein;Tyramine receptor Ser-2)
- bus-18 (Lysophosphatidylinositol acyltransferase 10)
